(R,R)-butanediol biosynthesis
Saccharomyces cerevisiae, YeastCyc, ConsensusPathDB

Genes (1):
BDH1
